# enteroendocrine

Organism: Homo sapiens
Source: Harmonizome dataset GeneRIF Biological Term Annotations
Set type: biological term
Association: gene-biological term associations from literature-supported statements describing functions of genes
Measurement: association by literature curation

Genes (24):
ANGPTL4, CCK, CTNNB1, DCLK1, FFAR2, FGF19, GCG, GIP, INSL5, JAG1, NPSR1, NTS, PCSK1, PYY, REG1A, REG1B, REG3A, REG4, SCT, SLC15A1, SLC18A1, TLR1, TLR2, TLR4
